# autosomal dominant nonsyndromic deafness 12

Organism: Homo sapiens
Source: Rat Genome Database disease ontology annotations
Evidence codes: EXP inferred from experiment; IAGP association of genotype and phenotype; ISS sequence or structural similarity

An autosomal dominant nonsyndromic deafness that is characterized by prelingual onset and mid-frequency hearing loss and has material basis in mutation in the TECTA gene on chromosome 11q23.

Genes annotated directly (1):
- TECTA (tectorin alpha): EXP from CTD; IAGP from OMIM; ISS from MouseDO

Identifier: DOID:0110544
Synonyms: autosomal dominant deafness 12; autosomal dominant deafness 8; autosomal dominant deafness 8/12; AUTOSOMAL DOMINANT NONSYNDROMIC HEARING LOSS 12; DFNA12; DFNA8
Parent terms: is a autosomal dominant nonsyndromic deafness
